Organism: Homo sapiens
Source: Harmonizome dataset Pathway Commons Protein-Protein Interactions
Set type: interacting protein
Association: protein-protein associations from low-throughput or high-throughput protein-protein interaction data
Measurement: association by data aggregation

Genes (2):
- MAX (MYC associated transcriptional regulator X)
- APP (amyloid beta precursor protein)

Gene list: CYP20A1
cytochrome P450, family 20, subfamily A, polypeptide 1. This gene encodes a member of the cytochrome P450 superfamily of enzymes. The cytochrome P450 proteins are monooxygenases that catalyze many reactions involved in drug metabolism and synthesis of cholesterol, steroids and other lipids. This protein lacks one amino acid of the conserved heme binding site. It also lacks the conserved I-helix motif AGX(D,E)T, suggesting that its substrate may carry its own oxygen. [provided by RefSeq, Jul 2008] (NCBI Entrez Gene Database, 57404)
Link: http://www.ncbi.nlm.nih.gov/gene/57404
